[Mannheimia] succiniciproducens MBEL55E: curated Gene Ontology annotations
Source: UniProt-GOA
Evidence codes: ISS sequence or structural similarity

transaldolase activity (molecular function, GO:0004801)
- tal (Transaldolase): enables, ISS

cytoplasm (cellular component, GO:0005737)
- sdhE (FAD assembly factor SdhE): located in, ISS

plasma membrane (cellular component, GO:0005886)
- corA (Magnesium transport protein CorA): located in, ISS
